# uterine wall

Organism: Homo sapiens
Source: Harmonizome dataset TISSUES Text-mining Tissue Protein Expression Evidence Scores
Set type: tissue
Association: protein-tissue associations from automated text-mining of biomedical literature
Measurement: association by text-mining

Genes (101):
- CTBS (chitobiase)
- HLA-G (major histocompatibility complex, class I, G)
- CD3E (CD3 epsilon subunit of T-cell receptor complex)
- EMILIN1 (elastin microfibril interfacer 1)
- CRTAC1 (cartilage acidic protein 1)
- PXK (PX domain containing serine/threonine kinase like)
- EMILIN2 (elastin microfibril interfacer 2)
- FCSK (fucose kinase)
- KISS1R (KISS1 receptor)
- IGF2BP3 (insulin like growth factor 2 mRNA binding protein 3)
- PSG8 (pregnancy specific beta-1-glycoprotein 8)
- CSH1 (chorionic somatomammotropin hormone 1)
- FN1 (fibronectin 1)
- TCERG1 (transcription elongation regulator 1)
- CSH2 (chorionic somatomammotropin hormone 2)
- PEX10 (peroxisomal biogenesis factor 10)
- FOLR2 (folate receptor beta)
- GNRH1 (gonadotropin releasing hormone 1)
- RACGAP1 (Rac GTPase activating protein 1)
- ITGB5 (integrin subunit beta 5)
- PLCH2 (phospholipase C eta 2)
- EVC (EvC ciliary complex subunit 1)
- SULT1E1 (sulfotransferase family 1E member 1)
- MMP14 (matrix metallopeptidase 14)
- FOLR1 (folate receptor alpha)
- NR1H2 (nuclear receptor subfamily 1 group H member 2)
- RERE (arginine-glutamic acid dipeptide repeats)
- PGF (placental growth factor)
- PGR (progesterone receptor)
- DLC1 (DLC1 Rho GTPase activating protein)
- TLN1 (talin 1)
- OXTR (oxytocin receptor)
- PAPPA (pappalysin 1)
- MMP2 (matrix metallopeptidase 2)
- TNFAIP6 (TNF alpha induced protein 6)
- SEBOX (SEBOX homeobox)
- MMP26 (matrix metallopeptidase 26)
- VPREB1 (V-set pre-B cell surrogate light chain 1)
- PARVA (parvin alpha)
- TRPM5 (transient receptor potential cation channel subfamily M member 5)
- KNL1 (kinetochore scaffold 1)
- MMP9 (matrix metallopeptidase 9)
- F2R (coagulation factor II thrombin receptor)
- SIAH1 (siah E3 ubiquitin protein ligase 1)
- DSPP (dentin sialophosphoprotein)
- DDR2 (discoidin domain receptor tyrosine kinase 2)
- LOXL2 (lysyl oxidase like 2)
- ITGA1 (integrin subunit alpha 1)
- IRF5 (interferon regulatory factor 5)
- PRSS8 (serine protease 8)
- NECTIN2 (nectin cell adhesion molecule 2)
- MMP1 (matrix metallopeptidase 1)
- ARAF (A-Raf proto-oncogene, serine/threonine kinase)
- ITGA5 (integrin subunit alpha 5)
- LOXL1 (lysyl oxidase like 1)
- TIMP3 (TIMP metallopeptidase inhibitor 3)
- NCAM1 (neural cell adhesion molecule 1)
- TIMP2 (TIMP metallopeptidase inhibitor 2)
- TIMP1 (TIMP metallopeptidase inhibitor 1)
- DDR1 (discoidin domain receptor tyrosine kinase 1)
- PRLR (prolactin receptor)
- MMP20 (matrix metallopeptidase 20)
- ITGA4 (integrin subunit alpha 4)
- UNK (unk zinc finger)
- TFPI2 (tissue factor pathway inhibitor 2)
- CALD1 (caldesmon 1)
- SELL (selectin L)
- DLD (dihydrolipoamide dehydrogenase)
- PPARGC1B (PPARG coactivator 1 beta)
- ADAM12 (ADAM metallopeptidase domain 12)
- ISG20 (interferon stimulated exonuclease gene 20)
- EMX2 (empty spiracles homeobox 2)
- ISG15 (ISG15 ubiquitin like modifier)
- TIMP4 (TIMP metallopeptidase inhibitor 4)
- HBEGF (heparin binding EGF like growth factor)
- GREM2 (gremlin 2, DAN family BMP antagonist)
- ETS2 (ETS proto-oncogene 2, transcription factor)
- NR1H3 (nuclear receptor subfamily 1 group H member 3)
- HOXA10 (homeobox A10)
- TGFB1 (transforming growth factor beta 1)
- ESR1 (estrogen receptor 1)
- LGALS1 (galectin 1)
- GJA1 (gap junction protein alpha 1)
- UBA52 (ubiquitin A-52 residue ribosomal protein fusion product 1)
- ITGB3 (integrin subunit beta 3)
- EFNB1 (ephrin B1)
- TNFRSF14 (TNF receptor superfamily member 14)
- CDH11 (cadherin 11)
- ITGAV (integrin subunit alpha V)
- PITX1 (paired like homeodomain 1)
- EPHB4 (EPH receptor B4)
- MMP25 (matrix metallopeptidase 25)
- LAMA2 (laminin subunit alpha 2)
- COL7A1 (collagen type VII alpha 1 chain)
- HSD3B1 (hydroxy-delta-5-steroid dehydrogenase, 3 beta- and steroid delta-isomerase 1)
- DNTT (DNA nucleotidylexotransferase)
- SRY (sex determining region Y)
- RB1 (RB transcriptional corepressor 1)
- NECTIN1 (nectin cell adhesion molecule 1)
- HLA-E (major histocompatibility complex, class I, E)
- OGDH (oxoglutarate dehydrogenase)
